# gga-miR-1726

Organism: Gallus gallus
Source: miRDB v6.0
Method: targets predicted by MirTarget, scored from 50 to 100; a score above 80 is most likely real

Predicted targets, score 80 to 90 (28):
ACBD5 ADNP BICD2 BMP6 BTF3L4 CAB39L CBS CGGBP1 CZIB DDX3X ETFDH FRYL GPR141 GPR17 INPP4A KIF23 MAT2L MON2 OXCT1 PIP5K1C SLC22A23 TAF5 TMEM117 TRAF3 UNC5D
VKORC1L1 ZFHX4 ZNF384

Predicted targets, score 90 to 100 (8):
- CNTD1 (cyclin N-terminal domain containing 1)
- HEBP1 (heme binding protein 1)
- LCT (lactase)
- DLAT (dihydrolipoamide S-acetyltransferase)
- PAIP1 (poly(A) binding protein interacting protein 1)
- TMEM18 (transmembrane protein 18)
- ARID4B (AT-rich interaction domain 4B)
- SH3GLB1 (SH3 domain containing GRB2 like endophilin B1)

Transcript models since retired from RefSeq, score 80 or more (21):
XM_015287823, XM_004938489, XM_004947264, XM_003642995, XM_015275640, XM_015279837, XM_015296484, XM_004943913, XM_004935478, XM_015287818, XM_015281364, XM_015275651, XM_015277780, XM_004938482, XM_015289831, XM_015297802, XM_015299628, XM_015277773, XM_004938480, XM_015299763, XM_004938488
